calcium-dependent cell-cell adhesion via plasma membrane cell adhesion molecules
Homo sapiens, Harmonizome dataset GO Biological Process Annotations

The attachment of one cell to another cell via adhesion molecules that require the presence of calcium for the interaction. (Gene Ontology, GO_0016339)

Link: http://amigo.geneontology.org/amigo/term/GO:0016339
Set type: biological process
Association: gene-biological process associations from curated gene annotations
Measurement: association by literature curation

Genes (27):
- AJUBA (ajuba LIM protein)
- ARVCF (ARVCF delta catenin family member)
- ATP2C1 (ATPase secretory pathway Ca2+ transporting 1)
- CDH1 (cadherin 1)
- CDH13 (cadherin 13)
- CDH16 (cadherin 16)
- CDH17 (cadherin 17)
- CDH2 (cadherin 2)
- CDH22 (cadherin 22)
- CDH23 (cadherin related 23)
- DCHS1 (dachsous cadherin-related 1)
- DSG1 (desmoglein 1)
- NLGN1 (neuroligin 1)
- PCDH12 (protocadherin 12)
- PCDHB10 (protocadherin beta 10)
- PCDHB11 (protocadherin beta 11)
- PCDHB13 (protocadherin beta 13)
- PCDHB14 (protocadherin beta 14)
- PCDHB16 (protocadherin beta 16)
- PCDHB2 (protocadherin beta 2)
- PCDHB3 (protocadherin beta 3)
- PCDHB4 (protocadherin beta 4)
- PCDHB5 (protocadherin beta 5)
- PCDHB6 (protocadherin beta 6)
- PCDHB9 (protocadherin beta 9)
- PCDHGB4 (protocadherin gamma subfamily B, 4)
- PCDHGC3 (protocadherin gamma subfamily C, 3)
